Organism: Homo sapiens
Source: Harmonizome dataset DisGeNET Gene-Disease Associations
Set type: disease
Association: gene-disease associations curated from genetic association studies
Measurement: genetic association by data aggregation from genome-wide association and other genetic association studies

Genes (22):
ADIPOQ, BCHE, BDNF, COMT, DRD2, DRD3, DRD4, ELK1, GABRA2, HPGDS, HTR1B, HTR2A, ICAM1, LEP, MAOA, NGF, OPRM1, POMC, RETN, SGCG, SLC6A4, TNF

Gene set: Heroin Abuse
disease cluster belonging to disease group chemdependency (Genetic Association Database)
Link: https://www.disgenet.org/browser/0/1/0/C0600241
